Organism: Homo sapiens
Source: MSigDB 2026.2.Hs, BioCarta pathways

Members (27):
- ARNT (aryl hydrocarbon receptor nuclear translocator)
- EIF1 (eukaryotic translation initiation factor 1)
- EIF1AX (eukaryotic translation initiation factor 1A X-linked)
- EIF2B1 (eukaryotic translation initiation factor 2B subunit alpha)
- EIF2B2 (eukaryotic translation initiation factor 2B subunit beta)
- EIF2B3 (eukaryotic translation initiation factor 2B subunit gamma)
- EIF2B4 (eukaryotic translation initiation factor 2B subunit delta)
- EIF2B5 (eukaryotic translation initiation factor 2B subunit epsilon)
- EIF2S1 (eukaryotic translation initiation factor 2 subunit alpha)
- EIF2S2 (eukaryotic translation initiation factor 2 subunit beta)
- EIF2S3 (eukaryotic translation initiation factor 2 subunit gamma)
- ELAVL1 (ELAV like RNA binding protein 1)
- FLT1 (fms related receptor tyrosine kinase 1)
- FLT4 (fms related receptor tyrosine kinase 4)
- HIF1A (hypoxia inducible factor 1 subunit alpha)
- HRAS (HRas proto-oncogene, GTPase)
- KDR (kinase insert domain receptor)
- NOS3 (nitric oxide synthase 3)
- PIK3CA (phosphatidylinositol-4,5-bisphosphate 3-kinase catalytic subunit alpha)
- PIK3CG (phosphatidylinositol-4,5-bisphosphate 3-kinase catalytic subunit gamma)
- PIK3R1 (phosphoinositide-3-kinase regulatory subunit 1)
- PLCG1 (phospholipase C gamma 1)
- PRKCA (protein kinase C alpha)
- PRKCB (protein kinase C beta)
- SHC1 (SHC adaptor protein 1)
- VEGFA (vascular endothelial growth factor A)
- VHL (von Hippel-Lindau tumor suppressor)

Gene set: BIOCARTA_VEGF_PATHWAY
VEGF, Hypoxia, and Angiogenesis. Vascular endothelial growth factor (VEGF) plays a key role in physiological blood vessel formation and pathological angiogenesis such as tumor growth and ischemic diseases. Hypoxia is a potent inducer of VEGF in vitro. The increase in secreted biologically active VEGF protein from cells exposed to hypoxia is partly because of an increased transcription rate, mediated by binding of hypoxia-inducible factor-1 (HIF1) to a hypoxia responsive element in the 5'-flanking region of the VEGF gene. bHLH-PAS transcription factor that interacts with the Ah receptor nuclear translocator (Arnt), and its predicted amino acid sequence exhibits significant similarity to the hypoxia-inducible factor 1alpha (HIF1a) product. HLF mRNA expression is closely correlated with that of VEGF mRNA.. The high expression level of HLF mRNA in the O2 delivery system of developing embryos and adult organs suggests that in a normoxic state, HLF regulates gene expression of VEGF, various glycolytic enzymes, and others driven by the HRE sequence, and may be involved in development of blood vessels and the tubular system of lung. VEGF expression is dramatically induced by hypoxia due in large part to an increase in the stability of its mRNA. HuR binds with high affinity and specificity to the VRS element that regulates VEGF mRNA stability by hypoxia. In addition, an internal ribosome entry site (IRES) ensures efficient translation of VEGF mRNA even under hypoxia. The VHL tumor suppressor (von Hippel-Lindau) regulates also VEGF expression at a post-transcriptional level. The secreted VEGF is a major angiogenic factor that regulates multiple endothelial cell functions, including mitogenesis. Cellular and circulating levels of VEGF are elevated in hematologic malignancies and are adversely associated with prognosis. Angiogenesis is a very complex, tightly regulated, multistep process, the targeting of which may well prove useful in the creation of novel therapeutic agents. Current approaches being investigated include the inhibition of angiogenesis stimulants (e.g., VEGF), or their receptors, blockade of endothelial cell activation, inhibition of matrix metalloproteinases, and inhibition of tumor vasculature. Preclinical, phase I, and phase II studies of both monoclonal antibodies to VEGF and blockers of the VEGF receptor tyrosine kinase pathway indicate that these agents are safe and offer potential clinical utility in patients with hematologic malignancies.
